Gene set: npepps
Organism: Homo sapiens
Source: Harmonizome dataset GeneRIF Biological Term Annotations
Set type: biological term
Association: gene-biological term associations from literature-supported statements describing functions of genes
Measurement: association by literature curation
aminopeptidase puromycin sensitive. This gene encodes the puromycin-sensitive aminopeptidase, a zinc metallopeptidase which hydrolyzes amino acids from the N-terminus of its substrate. The protein has been localized to both the cytoplasm and to cellular membranes. This enzyme degrades enkaphalins in the brain, and studies in mouse suggest that it is involved in proteolytic events regulating the cell cycle. [provided by RefSeq, Jul 2008] (NCBI Entrez Gene Database, 9520)

Genes (2):
MAPT, NPEPPS
